Relations of Homo sapiens CNTNAP1 in MSigDB transcription factor motif sets, through Pathway Commons

CNTNAP1 has its expression controlled by AHR; ELF2; MAF; NRF1; SP1.